Organism: Homo sapiens
Source: Comparative Toxicogenomics Database

Marker or mechanism genes (7):
- CAT (catalase): PMID 24360074
- CLDN14 (claudin 14): PMID 19561606
- GSTP1 (glutathione S-transferase pi 1): PMID 24360074
- POMC (proopiomelanocortin): PMID 1324751
- SOD1 (superoxide dismutase 1): PMID 24360074
- SPP1 (secreted phosphoprotein 1): PMID 10890885, 8325891
- TRPM7 (transient receptor potential cation channel subfamily M member 7): PMID 24291744

Disease: Kidney Calculi
Identifier: MESH:D007669
